Organism: Homo sapiens
Source: Harmonizome dataset ESCAPE Omics Signatures of Genes and Proteins for Stem Cells
Set type: PubMedID
Association: gene-PubMedID associations by PubMedID of publication reporting gene signature
Measurement: association by data aggregation

Positive association (279):
AADAT, GAL3ST4, C2orf72, CYS1, GLYAT, SHANK1, SAA2, GSX2, FAM162B, GBP2, ACTA1, C2CD4C, OPRL1, RGS7, NLRP9, SCG5, ZEB2, KRT17, CLDN25, PTN, PROM1, SP5, CUBN, GPM6B, CASQ2,
LRRC18, SFMBT2, ZP2, LEF1, LYPD1, SGCA, GRIFIN, SAMSN1, LFNG, ANGPT2, NES, PTGS2, CALCB, HS3ST4, TINAGL1, SGCG, SPHKAP, NRXN1, HOXB5, TRIM67, SRSF10, SPATS2L, KRT16, ASCL2, SYNPO2L,
SYT9, AADACL2, VRTN, CXCL10, HABP2, IL18, ELOVL3, GPM6A, SP8, CNN1, USH1C, SLCO1A2, AADAC, LRATD2, EFNB1, ZNF608, TSPAN32, BTLA, SLC18B1, CLCA4, MAML3, KRT20, HSPB2, TNFSF13B, TGFBR2,
CYSLTR1, RAB19, HOXC10, STAC, CLVS2, SOAT1, ATF7IP2, LPAR4, MAP2, TOX3, HIP1, CSF3R, PDZK1, SEMA3C, WNT8A, ALOX15, WNT5B, FOXA2, XKR4, SPRN, LRRC31, S100G, ITGB8, GTF3C1, CRABP2,
NXPE3, ADM2, VWA1, FCMR, PRUNE2, INSC, GFRA1, ADAM22, HAS2, PAX7, EPAS1, METTL24, IFI44, ENTPD1, CDX1, CYP3A5, HDX, CDH17, FAM209B, LOC102723903, NME2, AZGP1, CLEC12A, CNIH3, ADAMTS15,
WNT3, UPK3B, LILRB4, PRLR, SH3RF2, CA4, LGALS7, DISP2, RTP4, PRSS8, HOXD9, BCL11A, TMEM63C, WT1, PRSS3, WFIKKN2, OR2M3, TTLL8, AP3B2, RASSF9, CYTIP, CDC14A, LETM2, SPACA6, CCL17,
SH2D3C, GNG8, ATXN1, WWTR1, CKM, HOXD11, FABP7, OPCML, GML, CDX4, THSD7A, CTHRC1, CIMAP1C, PTGIR, CD86, C6orf15, HERC5, DMKN, CDH2, FEV, HOXB1, RNF182, TRIM72, TMEM255B, RNF151,
NAIP, FREM2, SPO11, HNMT, TTC12, REG3A, CRYAA, LAMA2, KCNJ11, REL, UBE2U, STRN, TBX20, DLEU7, BHLHE40, MLKL, CTTNBP2, HBE1, CACNB2, TRIM61, TAGLN, IGF1, SCG3, GRID2IP, HAS3,
CHRNA1, EPHX3, SLC18A1, DSG1, ARHGAP6, KRTAP4-3, MCOLN3, SOX11, ADAM29, LRRK2, KRT9, STMN4, PRTG, VWA3A, GABRR1, SOSTDC1, CBLN4, NRGN, FAM184B, PVALB, BHLHA15, MAML2, PTCHD1, TAFA4, TFEC,
FST, CYP19A1, CNTN6, MOGAT2, HIVEP2, GBP3, MPZL3, SLC17A6, JCHAIN, GBP1, HAPLN1, KLHL30, UGT2B28, ATP1A4, RTL8B, PLCE1, UBE2J1, CRISPLD1, OR5P3, ARL4C, PCDH18, SYNPR, WFDC1, C6orf141, GATA5,
DYDC2, SVOPL, PKMYT1, GABRA3, EGLN3, NSG2, LIPF, VAX1, SLITRK3, LRRN4, RXRG, ADAM12, DCN, HTR5BP, AKR1C3, KCNJ3, SRPRA, PATJ, THBS1, GDPD2, ANO5, IGF2BP1, MYADML2, COPS3, DRAM1,
NLGN3, PGLYRP2, FRAS1, DUSP10

Negative association (306):
A2M, ABCB11, ABLIM2, ACOXL, ACTL10, ACVRL1, ADAM20, ADGRD1, ADGRE5, ADRB1, AFMID, AKAP14, ALDH1A3, AMY2A, ANKRD22, APBA1, APBB1IP, AQP3, AQP9, ARL6IP6, ARMC2, ARMC3, ASZ1, ATP2B3, ATP6V0A4,
ATP7B, B3GALNT2, B3GNT3, C17orf67, C1QTNF2, C22orf15, CACNG6, CADPS, CBLN2, CCDC13, CCDC180, CCER1, CCL19, CCL7, CCR7, CD163, CD207, CD27, CD37, CD3G, CD83, CD8B, CDK5R2, CEACAM18, CFAP206,
CFAP91, CIDEA, CLDN20, CNKSR2, COBL, CPS1, CPVL, CREB3L3, CRTAC1, CRYGB, CRYGN, CSPG5, CST7, CYP11A1, CYP26B1, CYP2W1, DAAM2, DEFB119, DISC1, DNAH17, DNAH2, DNAJB8, DNAJC6, DPP4, DUOX2,
DUSP13B, EGFL8, EIF1AX, ELF4, ENTPD2, EPHB1, ERG, ERV3-1, ESM1, ESR1, EXTL1, EYA2, FABP4, FAM170B, FAM221B, FAM241A, FBXL21P, FBXO44, FGF20, FIGLA, FLACC1, FLRT1, FN3K, FNDC7, FOXA1,
FRMD4A, FSD2, FSTL5, FXYD1, G6PC1, GABARAPL2, GCKR, GCM2, GDNF, GFOD1, GJA3, GJB1, GRB14, GRIA3, GRIP2, GRM5, H2BC17, HESX1, HFE, HMX2, HOXA11-AS, HOXC11, HOXC12, HOXC4, HOXC9,
HUWE1, HYDIN, IHH, IL31, INHA, INHBB, INS, INSYN1, ITPKA, JAM2, KCNF1, KCNK4, KCNMB2, KCNS3, KDR, KHDC3L, KIAA0513, KIAA1549L, KIFC1, KIT, KLK12, LCTL, LDB2, LGR6, LIM2,
LSAMP, LY6G6D, LY6G6E, LY6G6F, LY6H, MANBA, MAPRE3, MED28, MELTF, MEOX2, MFRP, MGP, MIB2, MLC1, MOB3C, MYBL2, MYBPC1, MYEF2, MYH8, MYL11, MYO3A, MYOM2, MYOT, MYOZ3, MYPN,
NFIX, NKX6-3, NMNAT3, NOTCH4, NPL, NR0B1, NR1I3, NR2E3, NR3C2, NTRK3, NXF2, ODAD4, ONECUT1, OPRK1, OR10H3, OR11H6, OR13D1, OR4D11, OR4D6, OR6B3, OR9A2, OTX2, PALMD, PAPSS2, PARD3,
PCDH15, PCDH8, PCDHB5, PDE8A, PIWIL1, PLA2G3, PLA2G4C, PLA2G4E, PLAAT5, PLAGL1, PMFBP1, PPP2R2B, PPP3R2, PRAP1, PRKCQ, PRRT3, PTGER2, PTGS1, PYY, RAB30, RARB, RASD1, RASGRP4, RAX, RDH8,
REG1A, RNF212, RPL11, RPSA, RTF1, RTN4RL2, RUNX3, RUSC2, S100A5, SAMD11, SCGB1C1, SCN5A, SEMA7A, SFMBT1, SLC14A2, SLC15A1, SLC1A1, SLC22A16, SLC34A2, SLC52A3, SLC60A2, SLC66A2, SLC6A5, SLC6A7, SMARCD3,
SNTG2, SOX21, SPIC, SPINK7, SPMIP4, SPRR4, SPZ1, ST8SIA1, STK4, STON1, STPG3, STXBP5L, SULT1B1, SYCP3, TATDN2, TBC1D21, TBX3, TCF21, TCIM, TCP10L3, TCP11, TERB1, TEX12, TG, TGM6,
THBD, THRB, TMC3, TMEM191C, TMTC2, TNP2, TRARG1, TRIM3, TRIM36, TRIM43, TRIM43B, TRIM50, TRIM52, TRIM55, TRIM68, TRPC1, TRPT1, TRPV5, TULP1, UBE2DNL, ULK1, USF2, USP15, USP9Y, WFDC9,
ZBTB44, ZC3H12A, ZFHX2, ZFP42, ZNF560, ZNF583

Set: mRNA_NR0B1_19796622
Study: PMID:19796622
